3-hydroxyisobutyrate dehydrogenase activity
Aspergillus nidulans FGSC A4, Gene Ontology annotations

Catalysis of the reaction: 3-hydroxy-2-methylpropanoate + NAD+ = 2-methyl-3-oxopropanoate + NADH + H+.

Identifier: GO:0008442
Parent terms: is a oxidoreductase activity, acting on the CH-OH group of donors, NAD or NADP as acceptor
Aspect: molecular function
Evidence codes: IBA biological aspect of ancestor; IEA electronic annotation

Genes annotated directly (1):
- ANIA_00593 (uncharacterized protein): enables, IBA; IEA
